Organism: Homo sapiens
Source: HGNC gene groups

Members (4):
INVS, NEK8, NPHP3, ANKS6

Gene group: Inversin complex subunits
Primary cilia in many cell types contain a periaxonemal subcompartment called the inversin compartment. The function of the inversin compartment is unknown, but it appears to be critical for normal development, including left-right asymmetry and renal tissue homeostasis. References: PMID:31895004, PMID:24339792, PMID:40189576, PMID:20169535.
Identifier: HGNC group 3727
